Organism: Danio rerio
Source: Gene Ontology annotations
Aspect: molecular function
Evidence codes: IBA biological aspect of ancestor; IDA direct assay; IEA electronic annotation; ISS sequence or structural similarity

Genes annotated directly (17):
- b4gat1 (beta-1,4-glucuronyltransferase 1): enables, IEA; ISS; IBA
- ext1a (exostosin glycosyltransferase 1a): enables, IBA
- ext1b (exostosin glycosyltransferase 1b): enables, IBA
- ext1c (exostoses (multiple) 1c): enables, IBA
- large1 (LARGE xylosyl- and glucuronyltransferase 1): enables, ISS; IBA
- large2 (LARGE xylosyl- and glucuronyltransferase 2): enables, ISS; IBA
- ugt1a1: enables, IDA PMID:24728488; IEA
- ugt1ab: enables, IDA PMID:24728488; IEA
- ugt2a1: enables, IEA; IBA
- ugt2a4: enables, IEA; IBA
- ugt2a5: enables, IEA; IBA
- ugt2b6: enables, IDA PMID:24728488; IEA
- ugt5a4: enables, IDA PMID:24728488; IEA
- ugt5a5: enables, IDA PMID:24728488; IEA
- ugt5b2: enables, IDA PMID:24728488
- ugt5c3: enables, IDA PMID:24728488
- ugt5e1: enables, IDA PMID:24728488

Genes annotated directly: enables, IEA (10):
- ugt2b1
- ugt1a5
- ugt1a2
- ugt2b5
- ugt5a3
- ugt5a1
- ext2 (exostosin glycosyltransferase 2)
- ugt1a6
- ugt5a2
- ugt5g1

Further genes annotated to more specific terms (3):
b3gat1a b3gat1b b3gat3

GO term: glucuronosyltransferase activity
Catalysis of the reaction: glucuronate acceptor + UDP-alpha-D-glucuronate = acceptor beta-D-glucuronoside + H+ + UDP.
Identifier: GO:0015020
Parent terms: is a UDP-glycosyltransferase activity; is a hexosyltransferase activity
Child terms with annotated genes: galactosylgalactosylxylosylprotein 3-beta-glucuronosyltransferase activity (3); N-acetylglucosaminyl-proteoglycan 4-beta-glucuronosyltransferase activity (4)
